Organism: Mus musculus
Source: MSigDB 2026.2.Mm, GO biological process

Members (17):
Acadl, Acadm, Aldh9a1, Bbox1, Bhmt, Cpt1a, Cpt1b, Cpt1c, Cpt2, Crat, Crot, Dmgdh, Por, Shmt1, Slc22a4, Slc22a5, Slc25a45

Set: GOBP_AMINO_ACID_BETAINE_METABOLIC_PROCESS
amino-acid betaine metabolic process
Exact source: GO:0006577
